Organism: Homo sapiens
Source: Rat Genome Database disease ontology annotations
Evidence codes: IAGP association of genotype and phenotype

Genes annotated directly (1):
- GRHL2 (grainyhead like transcription factor 2): IAGP from OMIM; IAGP from ClinVar PMID:24033266; IAGP from ClinVar PMID:25741868; 1 more

Disease: posterior polymorphous corneal dystrophy 4
A posterior polymorphous corneal dystrophy that is characterized by an irregular posterior corneal surface with occasional opacities of variable size and shape and that has material basis in heterozygous mutation in the GRHL2 gene on chromosome 8q22.
Identifier: DOID:0080669
Synonyms: PPCD4
Parent terms: is a autosomal dominant disease; is a posterior polymorphous corneal dystrophy
